Organism: Rattus norvegicus
Source: Gene Ontology annotations
Aspect: biological process
Evidence codes: ISO sequence orthology

Genes annotated directly: involved in, ISO (5):
- Rab11fip5 (RAB11 family interacting protein 5)
- Nme4 (NME/NM23 nucleoside diphosphate kinase 4)
- Rab11fip1 (RAB11 family interacting protein 1)
- Rab11fip3 (RAB11 family interacting protein 3)
- Il1b (interleukin 1 beta)

GO term: negative regulation of adiponectin secretion
Any process that stops, prevents, or reduces the frequency, rate or extent of the regulated release of adiponectin from a cell.
Identifier: GO:0070164
Synonyms: down regulation of adiponectin secretion; down-regulation of adiponectin secretion; downregulation of adiponectin secretion
Parent terms: is a negative regulation of hormone secretion; is a negative regulation of protein secretion; is a negative regulation of multicellular organismal process; is a regulation of adiponectin secretion
Regulates: negatively regulates adiponectin secretion
